ETV4 (ETS variant transcription factor 4)
Homo sapiens, ChEA3 tissue library, prostate

Content: genes co-expressed with the factor in samples of this tissue

Co-expressed genes (300):
DAPL1, KISS1R, DLG2, TPPP3, NOX1, CHST2, CTD-2521M24.13, TNFRSF11A, FPR3, RP11-665E10.5, XKRYP4, XKRYP5, OFD1P10Y, CRYBA4, OFD1P9Y, USP9YP19, RBMY2AP, AC007322.7, SOX21, AC009947.2, RP1-127L4.10, TMEM45B, XKRYP6, MAGEB17, IFI27,
SPRY4, PRYP3, FOXB2, H2AP, ELOCP11, ELOCP16, CDY14P, CDY23P, SLC5A12, TSPY12P, INSIG2, FGF7P2, B3GALNT1, RP11-427G18.1, CDY12P, CDY13P, USP9YP11, EGF, OFD1P12Y, MAP9, OR7E89P, TBC1D3, PRY2, RBMY2HP, WDR13,
XKRX, ISX, PFN2, F5, DDHD2, ELOCP17, MGAT5, CDY15P, ERAS, RP13-347D8.1, RP11-704M14.2, AC009947.5, UGT2B25P, GDPD1, PPP1R12BP1, NR0B1, LYPD6, H2AC25, ELOCP15, ELOCP8, PDE3A, KLK14, LOC401913, GLO1, FN1,
RBMY1F, USP9YP13, ADGRF5, AC000041.10, LAS1L, SLC5A1, AC016694.2, MSN, HIF1A, SCNN1B, RP1-261G23.4, RBMY1J, KRT8P41, RP11-80F22.8, ISG15, SLCO1C1, RP11-1036E20.7, CTC-458A3.1, WDR45B, SMIM3, TRBV21OR9-2, AC007274.5, PPP1R12BP2, PLPP5, USP9YP17,
UBE2E1, CA4, RBMY2YP, PLAT, RP11-665E10.1, HACD2, PLPBP, HLA-DRB8, H2AC9P, PDE8B, RP6-24A23.6, RP11-790I12.6, FRS3, AC006033.22, RFTN1P1, SPAG4, AC007274.2, PRAC1, EGLN3, RPL39P40, RBMY2JP, P2RY1, SGCD, BARX1, RBMY1KP,
BST2, BHLHE41, OFD1P13Y, ZNF30, HSFY7P, HSFY8P, TRIQK, TRGJP2, AKAP12, HPSE2, SYTL5, OAS1, PIK3C3, FBP1, OAS3, SLC16A3, CA12, USP9YP12, RP11-96J19.4, BBOX1, USP9YP30, GSDMD, COX11, TRBV26OR9-2, RP11-115N12.1,
MMP20, RP11-468N14.1, RPS4Y1, ZSCAN1, CXADR, SPIN4, LAMP5, IFI44, OFD1P11Y, OAS2, RP11-505O17.1, FAM13A, LIPG, SULT4A1, TRPC6P1, SERPINA12, INPP5K, LTB4R, EML6, MTCO1P9, RP11-49C9.2, RP11-618I10.3, LGALS3BP, ERLIN2, UGT2B11,
PARP9, PLOD1, VSTM5, PRR18, TWIST1, COX5BP6, MTND2P33, TNFSF10, AC093850.1, IRF7, SERPINA9, P4HA1, CYP4F23P, RP11-385M4.2, REREP2Y, TRGV7, BRSK2, UGT2B24P, PCTP, PRSS23, CADPS2, HERC6, PRSS3P4, MTCP1, RPSAP20,
GALNT2, TMEM123, VAV1, SLPI, UGT2B28, RIN2, BRF2, USP18, ANO3, NPEPL1, TMSB4Y, TRGV5P, EML1, RP13-766D20.1, WFDC5, FAM219A, TRBVB, GDF7, SMYD3, PEX6, UBE2Z, IL9R, DIRAS2, NMD3, PLOD2,
XPO6, CACNB1, HNRNPA1P27, IFI44L, PARP10, CAPRIN2, C22orf42, RP11-6L6.2, PLD6, RP1-207H1.2, ASH2L, SYT9, USP9YP26, IRS4, NME3, RP11-848P1.7, DZIP1, RIGI, ZNF358, SPACA4, NKX2-2, NFYB, ZNF251, ZNF385B, RBM3,
RP11-154D3.1, IFIT1, LOXL1, MARCHF10, AP1S2, XKRYP3, MALT1, ATXN7L3, AC007967.3, ST8SIA2, NAP1L5, NUP58, PGK1, PIP, AC007387.2, B4GALNT4, STAT1, RP11-388K12.3, CPOX, TM4SF1, ZMAT4, KLC4, ENO2, XK, RBMY2CP,
RBMY2DP, DDX60, RAP2CP1, SMIM24, CIMAP1B, PSMD13, CSPG4P3Y, SP6, ALK, CRYM, ME3, ZFPL1, GRPR, TOP3A, ELOCP24, RPL39, ITPA, PLSCR1, ST3GAL4, UBE2L6, TRBV20OR9-2, RBM11, SAA2, QTRT1, TRABD
